Set: sterol binding
Species: Homo sapiens
Database: Harmonizome dataset GO Molecular Function Annotations 2015
Description: Interacting selectively and non-covalently with a sterol, any steroid containing a hydroxy group in the 3 position, closely related to cholestan-3-ol. (Gene Ontology, GO_0032934)
Link: http://amigo.geneontology.org/amigo/term/GO:0032934
Set type: molecular function

Genes (40):
PTCH1, APOA2, NR1H3, ABCG1, OSBPL5, PROM2, APOC3, NPC2, SYP, RORA, TSPO2, GPR183, SOAT2, APOA5, OSBPL2, PMP2, TSPO, SOAT1, APOF, OSBPL7, ANXA6, STARD3, OSBPL10, CYP11A1, APOD,
RORC, OSBPL8, CETP, SCP2, APOA1, OSBP, CRP, STAR, SCAP, NPC1, ABCA1, CAV1, OSBPL3, APOE, OSBP2
